repaired
Homo sapiens, Harmonizome dataset GeneRIF Biological Term Annotations

Set type: biological term
Association: gene-biological term associations from literature-supported statements describing functions of genes
Measurement: association by literature curation

Genes (24):
PPM1D TOP2A MGMT LTBP1 APP NFYB FLT3 LIG1 MLH1 H2AX NPPB XPC NR4A1 POLB TOP1 CHEK2 XRCC6 PRKDC CDKN2A BAX KDR NFYA LIG3 COL1A1
